Set: partial duplication of thumb phalanx
Species: Homo sapiens
Database: Harmonizome dataset HPO Gene-Disease Associations
Description: A partial duplication, depending on severity leading to a broad or bifid appearance, affecting one or more of the phalanges of the thumb. As opposed to a complete duplication there is still a variable degree of fusion between the duplicated bones. (Human Phenotype Ontology, HP_0009944)
Link: http://compbio.charite.de/hpoweb/showterm?id=HP:0009944
Set type: phenotype
Association: gene-phenotype associations by mapping disease genes to disease phenotypes
Measurement: association by data aggregation

Genes (8):
CANT1, FGF10, FGFR2, FGFR3, KIF7, RPS19, SALL1, TBX5
